Organism: Candidozyma auris
Source: Gene Ontology annotations
Aspect: biological process
Evidence codes: IEA electronic annotation

Genes annotated directly (3):
- B9J08_000417: acts upstream of or within, IEA
- B9J08_004456: acts upstream of or within, IEA
- RAS1 (Ras family GTPase RAS1): acts upstream of or within, IEA

Further genes annotated to more specific terms (26):
- B9J08_000269
- B9J08_003922
- CYR1 (adenylate cyclase)
- TPK2 (cAMP-dependent protein kinase catalytic subunit)
- B9J08_003700
- B9J08_000815
- B9J08_005458
- B9J08_000141
- B9J08_002497
- GCN5 (histone acetyltransferase GCN5)
- B9J08_001300
- B9J08_003611
- B9J08_004369
- B9J08_000291
- B9J08_001890
- B9J08_001077
- B9J08_003592
- B9J08_002322
- GPA2 (guanine nucleotide-binding protein subunit alpha)
- B9J08_005331
- B9J08_000729
- B9J08_002792
- B9J08_005567
- B9J08_003281
- B9J08_005367
- B9J08_001138

GO term: regulation of conjugation with cellular fusion
Any process that modulates the rate or frequency of conjugation with cellular fusion.
Identifier: GO:0031137
Parent terms: is a regulation of reproductive process
Regulates: regulates conjugation with cellular fusion
Child terms with annotated genes: negative regulation of conjugation with cellular fusion (16); positive regulation of conjugation with cellular fusion (13)
